Set: TCCSUP
Species: Homo sapiens
Database: Harmonizome dataset CCLE Cell Line Gene Expression Profiles
Description: disease: transitional cell carcinoma (Cell Line Ontology, CLO_0009283)
Set type: cell line
Association: gene-cell line associations by differential expression of gene across cell lines
Measurement: gene expression by microarray

High expression (369):
LINC00102, LRRC74A, LINC00550, ZNF836, ZNF620, DMBX1, KLC2, SMIM11, SNORD8, CACNG8, ANO8, CDKAL1, LOC100506083, DIRC1, TMEM222, ZNF90, LOC100652931, MTSS2, PPDPF, CLIP1, RIMOC1, IGSF11-AS1, TARS1, ATP6V1G3, TMEM196,
TMEM207, INSYN2A, LOC100132891, CELA2A, UGT1A8, LOC253573, SPATA25, BBLN, GTPBP2, NRSN2, C5orf22, TNRC18, LOC400940, PCDHB15, PPP1R11, CLDND1, ZNF300P1, PLIN4, ZNF26, TAPBP, ATG14, PKD1, C3orf80, CTXN1, DMP1,
CCDC7, SMOX, SCAMP4, ULK1, CATSPER2, CDC42EP1, FLJ37035, MEX3D, ATN1, PXN, PLPPR2, ODAD2, B3GLCT, CAMTA2, CCDC92, CPN2, PPP1R15A, ZSCAN31, PHC2, PLA2G1B, LOC100499489, PDE6C, IFIT5, ZNF568, SCTR,
MKX, AGPAT1, UBXN11, ATP13A2, PPP1R9B, CEBPB, KRTAP2-1, WDR36, RFX2, CMTM1, ACTR1A, HLA-C, SLC22A2, OASL, PHF12, VAC14, C2, GCNT4, RAB11B, ICE1, TNFSF4, CIMAP1B, SARS1, KCNC2, ZNF605,
ADGB, BRD7P3, SLC19A4P, FBXO39, DBN1, WDR70, TNFSF18, ZFP36L1, SHANK2-AS3, PDAP1, TRIB3, ADGRB2, NALCN, TNFRSF9, ABCD1, CIZ1, RNF10, EREG, MYCBPAP, CD36, BROX, KLHDC7B, TMEM219, PRKG2, SIRT1,
GARIN2, ANKLE2, CENPB, MOV10L1, RBCK1, PWRN2, CCNJL, SLC6A9, SUGT1P1, FER1L5, SORBS3, MUC15, HTR1D, NHERF2, HTR7, LOC644794, ARAF, KRT80, FAXDC2, CCDC71L, SACS-AS1, MTRR, DXO, MSI1, PRSS53,
LENG8, RTL8A, CD300LD-AS1, ZNF503-AS2, KRT31, DTX3, FAM171A2, PKN1, CFAP97D1, KCTD13, LHX9, HR, GOLPH3, CCDC33, PRR14, CDKN2A, CSN3, SLC38A2, CCPG1, PTMS, NELFE, RNF24, ARHGDIA, CHST3, BRD9,
POLR3F, EPYC, DIRAS3, ZNF333, TP53I11, WDR45, PSAP, SGPL1, C6orf62, TCTN2, TMEM267, YWHAE, VCAM1, MFAP2, MTA2, ZNF479, ELK1, REEP3, FMO3, FLT3LG, CACNG6, PALM2AKAP2, ACTB, ASB16-AS1, PBX2,
TEK, RALA, TLN1, VAMP2, FILIP1L, WFDC10B, ST7-AS1, MID1IP1, CFAP157, PSG11, ECM2, JUND, TRBV7-8, GNAT3, B3GNT9, FGF21, BDKRB2, LRRC8C-DT, FAM24B, PCED1B, CAPS2, NOTCH4, TMED2, ANKRD13B, GBP1P1,
LACC1, FLYWCH2, F2RL2, FAM204A, TTC36, KL, HOTAIRM1, NOC4L, KLHL4, PCNX3, TFF2, STC2, CREB3L1, VGLL2, E2F7, TFE3, CDH15, TMEM209, C1QL1, PRPH2, IGHV3-72, ZNF503, OSMR, SPART-AS1, PRR12,
SEPTIN4, ZMIZ2, ZC3H18, APOL3, ERVW-1, PFN1, GABARAP, C20orf96, LY6G5B, SYCP2, SEMA6B, BMP1, LOC400548, TAF10, ERVK13-1, INHBE, LOC653739, ZSWIM2, BCL7B, COLEC10, SPOCK1, PLXDC1, PTPA, BMAL1, TSC2,
UGGT2, ZNF213, TTC33, RAD1, DEUP1, CMTM3, CBX8, TBC1D23, POU6F1, COL6A5, CDK16, UPP1, RAMP2, LINC00311, LARP6, ATP6V0C, VEGFA, CYP11A1, SLC1A5, GNG5, NPR1, ZBTB7B, TMEM52B, FASTKD3, PYGO2,
TCIM, C1QTNF1, RANBP10, ZCCHC14, ATP2B4, LEMD2, MAPRE3, OPTC, LY86-AS1, EPB41L1, NXPH4, PHLPP2, UFM1, ZNF622, UGT2B17, C7orf57, MORN4, BAZ1B, PNPLA2, ZDHHC6, CDK2AP1, FLG2, LOC340107, DNM1, LOC100506368,
SLC4A2, PTPRE, PCDHB18P, CUTA, PDLIM7, OXCT1, FLNB-AS1, MRPL2, MAPKAPK2, NCKAP5L, R3HDM2, EPHB4, SPMAP1, NRM, PPP2CA, PPP2R2B, TMEM140, NOX3, LOC643733, RBM15B, PITPNM2, BMF, DENND2B, SMR3B, PLEKHM2,
VIP, CFB, INO80E, RAI14, RELN, DYNLT1, TRIM8, SPON2, GREP1, RASD2, ITPRIP, FBLN1, CELSR3, RNPS1, CCDC27, PLCXD3, FAM161B, ZNF580, CFAP47

Low expression (1315):
KRAS, SDAD1, NKTR, UBXN7, SF3B1, PRRC2C, XRCC2, ASB16, TTF1, KMT2E, INSL6, DNAJB14, RNASEH1, OR8B8, ITGAD, NUBPL, LOC339807, NEU3, CDH7, RO60, DNAAF10, DKFZp451B082, PIN1P1, MVB12B, TEX38,
GNG3, TNRC6B, MORC2-AS1, C9orf43, RSBN1, GH1, FUT6, CHAT, MAP3K10, CCNT1, DHX36, IMMT, SIGLEC16, RIPK3, MAPT-AS1, PLEKHB2, CER1, FGF22, HDC, ZBBX, KPNB1, TAAR2, SACK1A, PRDM6, PCA3,
BARD1, GRIN2C, LOC643201, RPL27A, SPATA46, MED1, DISP3, PROKR2, C1orf220, IGHV1-69, PAXBP1-AS1, TFDP3, INPP5B, CNNM3, LOC145783, DRC1, OR2F2, SEC24B, PER3P1, DLK1, UHMK1, TRAJ41, TAS2R3, SEBOX, ZMYND12,
CCDC24, SPATA19, IQCF3, ZKSCAN1, GNAT2, SSB, KRT32, OAT, WFDC1, LRPAP1, RSPO1, USO1, ARHGDIG, ABCG5, ASXL2, MMP26, GHRHR, DPP6, HCLS1, CEP350, NDST4, HPS1, S100A7A, TEX19, SNX20,
MMP10, ZBED6, ANKRD17, ZNF652, IL11RA, ARSK, GRIN3B, NPHP3-AS1, LINC00092, MCM3AP-AS1, MYLK4, SLC45A2, NRSN1, FGF12, HADHA, CCAR1, DCAF7, SUCLG1, PYGM, PCDH17, GRIN3A, RLN3, MVK, MCEE, CYP1A2,
COIL, IQCF1, ADIPOR2, DIPK1C, DMRTB1, ASAP1-IT1, AAMP, NTSR2, SHISA9, GON4L, AP3D1, CSRNP3, IRF4, USF3, HIPK4, DICER1, SLC22A9, MGARP, DNAH3, LOC100131347, FCAR, GMEB1, STMN4, ARMH4, FLJ38379,
TTLL11, TNFRSF8, FUT2, CYP3A43, DCT, TEX29, TMEM221, RPL13P5, SLC7A4, PTK6, NEK8, TEC, SPSB4, KDM5D, OR2B2, MST1, GRID1, MIR646HG, LOC285847, ARMC3, VWF, NIBAN3, NSUN6, DTX2P1-UPK3BP1-PMS2P11, PIAS1,
HECTD1, AVPR1A, HHATL, RPL13AP17, CCIN, PGM2, CUBN, CELA3A, TGFBRAP1, KCNA1, CIRBP-AS1, DIS3L2, PRPF40A, NAALADL1, ATP7B, LINC00523, CCT7, GFI1B, PAH, H4C2, PIRT, ZSWIM5, RAB3GAP1, MALAT1, TSSK3,
OLFM1, UNC79, TRIML1, POU4F2, DCHS2, TMEM192, FGR, CLOCK, POMK, ATAD3C, CXCR1, LHX4, FAM81A, ITK, LOC100506895, ASIC5, HSD17B3, ATP2C2, TIE1, CYP26A1, PDE8B, FOXE3, CEP68, TOB2, METTL8,
SPDEF, SYT15, IGLV1-40, TRIM52, PTGIR, SLAMF8, ZAN, AMPH, MIR7-3HG, SPATA13, POU2AF1, ACTR2, KCNE4, FARP2, REC114, CIMIP2C, GTPBP6, LDHAL6A, AKAP13, TRAV21, FBXW4P1, GZMM, KCNS2, CYP2C19, CCDC3,
LOC100507351, YY1, OCLM, PRDM13, KPNA3, ZYG11B, TRAV16, CALCRL, XKR6, PTPRZ1, TTR, ICOS, MED12L, RDM1, MAP3K19, LOC100049716, SEMA5B, ZNF835, LINC00299, CLDN19, ANKRD39, PRAC2, NBEAL1, APOBEC3D, PPP1R27,
CETN1, REL, NUDT16L2P, PEG3, PRKAG3, LCA5L, DSCAM-AS1, ANKRD11, SPRR1A, CLTC-IT1, DPH3P1, ZNF667, ZC3H15, CDHR3, SLC5A7, SLC7A8, TRIL, BLTP2, LOC100505716, OFCC1, CSN2, LINC01599, ZNF438, ADCY4, LINC00518,
NUDT13, TVP23A, PRF1, SEC24B-AS1, GEMIN6, SGK2, MRGPRX2, KCNK4, TAS2R1, TTTY12, TAS2R5, CYGB, XPNPEP3, KIF12, LRRC3, CNDP1, ADARB2-AS1, PMCH, SLC5A1, LOC151121, NCR2, EIPR1, GUCA1A, FRMD1, LINC00330,
ZNF566, AGO2, SCUBE3, MAK, HIBCH, ZNF564, NLRP9, TMED8, LOC100506405, C12orf42, BHMT2, GMNC, LRIT1, CHRM1, ZNF395, GALNT17, BTLA, VWA5B2, SHPK, CACNA1F, COPS4, MAEA, OMD, KHK, BOD1L2,
GZMH, TCL1A, ASB15, TAF1D, MTSS1, UTP3, HBB, LINC02961, PPIG, KCNE3, SSR4P1, FRMPD3, TMPRSS6, CAMKK1, ZNF295-AS1, BSN-DT, UQCC3, SPRR1B, SULT1A2, SLC35A3, CFAP210, EOMES, EPPIN, FSHR, KRT84,
PCDH20, PIK3CB, LOC400958, NLRP14, TEX14, WNT2, ZBTB3, PSMD11, CCL4, KCNJ16, WASHC4, EIF2B5, ZBTB37, TAT, NEMF, GIMAP4, SLC17A3, TSNARE1, TH, LNPK, DNAH8, INKA2, TRPM8, TNPO1, PSME4,
KRT75, LOC100507316, CST9, SELP, IRAG1-AS1, DNASE1, NHERF4, ROPN1, LOC100506431, CCT4, SRGAP3, CYP4B1, SLC35E2A, MIR4500HG, OR2L1P, GTF3C3, CD101, SLC34A1, ZNF280B, STAB2, KLHL27, CD3D, CHIA, EPS8L3, DDX24,
SELENOI, SND1-IT1, ETFBKMT, KRTAP17-1, PEX26, OR2L2, OR2W1, ELL3, MAGEA10, GALR3, NKPD1, CXCL12, BPIFA1, DEFA6, LOC100506675, GCKR, NOX4, VPS54, COX4I2, B3GALT5-AS1, RNASE11, ZSCAN10, SLC7A6OS, ZNF385B, SMC3,
LGALS14, UMODL1, GPLD1, GPR6, AR, TPSAB1, CHRNB3, PIK3R5, KRABD2, PGK2, REV1, NIF3L1, OOEP, TMCO2, NIPAL2, TNPO3, RASGRP4, PRR11, LRRN4, NPY4R, ZNF12, ADARB2, NDNF, TSHB, PARVG,
KCTD19, FBXL4, DNAJC5B, UVSSA, CD300A, GTSE1-DT, GRB2, GPR18, LOC100507140, STARD7, SALL1, LOC283856, MIR9-1HG, PDE2A, SNHG4, PCARE, LIMS1, ZIC3, GNL3L, EVPL, EIF5B, KRT5, C10orf62, KDM3A, TMEM245,
DDB1, NAA35, OR8B2, SELL, PSMD1, DTNBP1, MFSD6L, NEIL2, ADGRG2, PCDHAC1, TMEM100, ZNF37A, QTGAL, ARL5A, ATP5F1A, RGSL1, SLC26A7, CIAO1, ERBB4, HOXC12, OR2F1, TRPC2, PDZD9, ZNF473CR, AGTR1,
ARX, PNISR, ADGRE2, LOC100130872, LINC02909, HRC, ZNF710, JMJD7, FLJ38717, LOC440704, GNRH1, EML2, KCNIP4, ZNF169, D21S2088E, SLC34A3, FAM181B, SUSD3, ODAM, ZNF611, COL17A1, PRICKLE3, DPPA4, AHSA1, KRTAP4-9,
SFTPD, ABCD4, ZNF582, ZBTB20-AS1, F9, IQSEC1, TCERG1L, SOFU1, LMNTD1, OR6A2, ACP3, MYCBP2, H3C11, ZNF671, STRN, RASAL1, SLC17A7, WNT16, SPON1, SMOC1, SLC25A36, BDNF-AS, LOC100506571, A4GNT, GPRC6A,
KIT, ACSL1, CNTN3, LRRC3B, LINC00174, LOC340074, TRBV10-2, DGKH, ZSCAN1, CASP14, CDH17, PP12613, CCDC62, TAS1R2, LOC100652770, ANKRD23, H4C3, RC3H2, PLD5, NODAL, GPA33, GRSF1, CRYL1, PRDM5, GPM6A,
ZNF182, GPR34, HECW1, CA10, SV2B, LINC02875, RBMXL1, ITIH4, WDR33, KLK11, MAP1LC3A, CERT1, PTCD3, PTGER1, OR51B5, FAM3B, CALN1, ACADL, UPF1, PDE6G, FASLG, LOC284798, LGALS4, PTPRO, ECE2,
CHST10, SLC8A3, PRMT5-AS1, METTL14, AVPR2, KRTAP8-1, COL11A2, SNX32, LOC285000, ELAVL4, GPR15, CCNC, SGO2, MYCNOS, SIDT1, CD84, MYOC, PRSS8, B4GALT6, LGI3, RSPH6A, ARMC12, AASDH, STKLD1, USP35,
IGLV7-43, LOC574538, IL17D, MZT2B, TRMT44, GPR61, BPHL, CCR9, CNGA3, SYNGR4, GRPEL1, LOC401442, UBXN2A, GARNL3, EIF2AK2, FAM8A1, GGT6, SPEM2, LOC100505622, INHBC, LSAMP, CST7, CDHR1, PAPSS1, PRRG2,
ABHD18, OR5P3, MGC15885, MYOT, DEFB123, HCN4, PURA, TAS2R8, DACH2, ZBTB43, DACT3, GAL3ST2, BBX, OR51M1, CCDC178, EFCAB5, HPGDS, TUBAL3, MRPL19, ZIM2, COA5, LOC100506124, SPINK2, CD209, PPFIA4,
TMEM94, MED13L, SYT13, NCAPH, SLA, ABCB5, CSH1, PCDH9, MIP, EPX, MPPE1, KRTAP11-1, CHDH, PRND, KCNA4, DIP2C-AS1, LILRB1, RPS27A, TTLL4, PRSS36, BRD2, CYP2B6, LOC643355, UBAP2, CLCA1,
TRAV30, SON, PTCHD1, TMEM72-AS1, C16orf46, PLEKHG1, TFB1M, PRPF31, POLR2B, LOC284950, NDUFA10, PLK5, LOC728175, SPATA31F1, FAM50B, TMEM220, FPR1, ADI1, CLDN17, TMPRSS11D, MEI1, EME1, DMBT1, MMAB, PTPN1,
GPR27, GAPDHS, LOC100506374, NPY2R, ALX1, APOA2, PTPN4, GTPBP8, SPR, ATCAY, KIAA1549, RASA2, SMIM21, ARL9, HACL2, LINC00487, CCNP, R3HDML, SLC24A4, GPR55, TTLL10, ESRRG, ZFPM2, SCAF11, GDF10,
TESPA1, SERINC5, SECISBP2, PLIN5, SLC17A6, AK4, SLC22A16, SPATS1, LAP3, AFP, SCFD2, RSPH14, NCF4, SIGLEC6, LINC00589, PPP1CC, SH2D4B, MST1R, PPP4R1L, ILDR1, KCNJ2-AS1, DIP2A, GCK, LOC283194, PENK,
IPPK, C21orf91-OT1, ZPBP2, TM4SF20, GOLGA2, GATA4, AQP7, RSPH9, IGSF22, PCSK6, ADORA3, GASK1A, OR8D1, PTRHD1, KNDC1, DNAAF8, CENPC, KRT37, ZNF837, OGDHL, PRR5, CLIC5, OR5L2, PFKFB4, GARIN1A,
POM121L12, CST4, ASPM, TMEM61, CYP3A4, BRD4, BLNK, MRGPRX1, UGT2B4, AARS2, NUP35, AMER3, CCNB3, PON1, DENND1C, TPTE2P6, CNTN2, GATA1, DDX3Y, OPALIN, RSF1, COA7, UNC5C, SLC24A1, OR1I1,
GSTM5, NPC1L1, GFRA1, PAAF1, TBC1D1, TMEM235, C20orf202, TOP1, FUT9, MTNR1A, FSCN3, FAM43B, ZNF491, PDIA6, MOB3B, OCIAD1, XIAP, CEP192, C1orf50, TMCC2, DYNLT2, SP8, LOC286114, RNPC3, SYTL3,
NUDT10, PRKCZ, DSC1, MYT1L, IFNAR2, ABCC9, SMTNL2, SIRPD, OR2J2, MRPS9, ZBED2, RPAP2, PON3, GRM3, LOC100507600, FAM89A, SCRIB, SULT2A1, KRT78, NR5A2, GNAZ, ADAM2, PIGF, CCDC170, NUP153,
HGF, ABHD2, PRDM7, GPR32, CCM2L, RNF183, SLX4IP, C6orf58, HAPLN4, BEX1, IDI1, CST11, KLRG1, ASB3, ULBP3, AGXT2, HOXC5, TNN, KRT82, STON2, RNF103, PLCXD2, SLC35F4, GUCA1C, RYBP,
C2CD4A, AP5B1, P2RY6, FLJ20712, INVS, ASPG, NOL10, NHLRC4, SRP68, LALBA, CYP3A7, ORC4, PPIL3, RGS8, LOC100128993, CCDC116, RAB17, KCNJ2, CPS1-IT1, P2RX7, SLC25A42, LINC01558, THADA, KLHL8, ZNF771,
DRC7, SRBD1, OPN4, CLDN18, TFCP2L1, REST, MED28, DLX5, MARK2, ATP5MC3, FGF18, DLGAP3, CRYM, CNPPD1, CCR5, LOC100286922, PHF11, LIAS, RAET1E, RASGRP2, CIB4, OR6W1P, CREB1, TFF3, MYO1H,
SYCP3, LY6G6C, SAG, AGRP, HES2, AGO3, CPSF3, BMPR1B, PCDHGC5, LST1, ASB5, WNT8B, ZNF562, TRDN, YWHAH-AS1, GSTA3, CDC20B, TP53BP1, FAM162B, SUSD4, MAP2K1, PWP2, ZNF565, DCST1, TFAP2C,
ATP1A4, BUB1, METAP1, SCN4A, CHL1-AS2, HSPA1A, MANBA, SLAMF1, ETAA1, LAIR2, GRIN2B, OTUD4, SH2D1B, ITGA10, TXK, SIGLEC11, CDCA7L, DUSP19, DLX6, ASXL3, CACUL1, LCK, FBXO33, OR1C1, C19orf47,
EPRS1, PSMD13, ERC1, TBC1D21, ZP2, RAMP3, IHO1, DBT, UBAC2-AS1, LYRM9, ZNF8, CATSPER3, USP14, HRH3, PWP1, MUC20, UBQLN3, FGL2, FOXN4, SUGP2, MZT2A, ARHGEF4, NKX3-2, ACAA1, ABCA12,
LRIG2, COA4, LOC100507654, ING5, SLC67A1-AS, CD300LG, TTC17, RYR3, IFNA16, FOXO3, PARM1, DDX1, KRTAP4-3, EDA2R, SLC12A3, ACADSB, FITM2, STAB1, ZP1, EGFLAM, OR51B2, LOC100652972, OR10J1, LOC100505498, ODF4,
DSCR10, RUNX1T1, CLPB, SPAG5, SHISAL2A, RHBG, PDPK1, CCNA2, ADRB1, FBXO21, FNDC4, LOC100507642, CUL5, RASGRF1, FDFT1, NDUFB3, CCDC18, PIEZO2, ID2, ATP12A, NCKAP5, PTH2, TLL2, TMBIM1, DDN,
LRCH3, LRP2, LYZL6, RALBP1, BCAN, SIX6, HCG4, CEBPZ, SMARCAL1, VTA1, CRYGN, AQP1, LINGO2, LRRC31, S100G, PTDSS1, ODAPH, SNRNP200, MED26, DDC, CBR4, INTS8, PDIA2, GTF3C2, GDAP2,
P2RY8, CBL, TTLL2, RD3, DUSP26, LANCL1, LOC100507516, EYA2, KRT24, TMEM62, PIK3C2A, ADRA1B, KLHL41, ATP4A, LINC00326, DNASE2B, DNAJC27, CYP2C18, KHDC1L, FBXO2, DUSP11, SERPINA7, AGTR2, FAM135B, ZCCHC4,
PRDM12, SNORD114-3, PDE6B, ZNF804B, AGFG1, PROX1, MAPKBP1, BCO1, TAGAP, IRF5, TEDC1, TMEM18, EFHB, KCNIP1, MUC6, CHST1, HPYR1, MEP1B, NOTCH3, ZCCHC2, GSTCD, OR5P2, HTR3C, POFUT3, ADAMTSL3,
RP1L1, FGF7, ALX4, LRRC37A5P, CFAP276, LOC149373, ARHGAP20, TREM2, LOC100505853, ITLN1, TRHR, PDE4C, CYP2C9, FES, HYAL1, COLEC11, CACNB2, GZMK, LOC100506860, TEX44, TKFC, CPA5, NME9, TMEM252, NUDT9,
SLC25A4, NOL4, TPRXL, SRRM2, TTC23, TSPAN7, GLB1L2, TSGA10IP, EYA1, ZBTB10, C2orf69, ALK, CLPS, RLN1, ZNF800, SQLE, CILP, RXFP3, CEP290, GPR37L1, OR10A3, GPR68, ATP13A4, LINC00479, SLC4A1AP,
TMEM125, USP34, SERTAD2, LHFPL1, FGD2, RAB25, TEFM, CSNK1G2-AS1, MSI2, CYP2B7P, DCLK3, POLN, PSKH2, TBX3, CECR2, TAAR8, PLA2G3, TRAV27, ISY1, MTUS2, MDH1, SPATC1, TOMM70, PNMA3, EMILIN2,
ETV3, RECQL5, MTIF2, LRRC56, PRDX1, MTMR4, VNN3P, XPO1, PCAT4, GABRD, ITGB2, NDUFAF7, GRM2, BORCS5, EPHA6, TOP2A, EPHA1, CLEC4E, HAO1, CHD4, AIPL1, VSIG4, LINC00545, SPATA45, HORMAD2,
DBIL5P, THUMPD2, BOC, CAMLG, LYNX1, MCHR1, ATRX, ORC3, CD96, MAD2L1, HOMER1, MYOM3, OGN, EIF5A2, TTC5, AXIN2, GJA10, LOC255654, LOC400692, IL18RAP, KRTAP4-2, ADAMTSL4, CBLL2, ZNF3, AFM,
UBE2E1, UNC45A, TMEM132D, AFMID, STAG2, LOC340357, RNASE3, TRAV17, SPTB, ACP4, IL27, ATP2A1, UGT3A1, RUBCNL, GTSE1
